# nucleoside transmembrane transport

Organism: Mus musculus
Source: Gene Ontology annotations
Aspect: biological process
Evidence codes: IBA biological aspect of ancestor; IDA direct assay; IEA electronic annotation; IMP mutant phenotype; ISO sequence orthology; ISS sequence or structural similarity

The directed movement of nucleoside across a membrane.

Genes annotated directly (8):
- Slc28a1 (solute carrier family 28 (sodium-coupled nucleoside transporter), member 1): involved in, IEA; ISO
- Slc28a2 (solute carrier family 28 (sodium-coupled nucleoside transporter), member 2): involved in, IEA; IBA; ISO
- Slc28a2b (solute carrier family 28 member 2b): involved in, IEA; IBA; ISO
- Slc28a3 (solute carrier family 28 (sodium-coupled nucleoside transporter), member 3): involved in, IEA; ISO
- Slc29a1 (solute carrier family 29 (nucleoside transporters), member 1): involved in, IDA PMID:11085929; IMP PMID:35790189; IEA; ISO
- Slc29a2 (solute carrier family 29 (nucleoside transporters), member 2): involved in, IDA PMID:11085929; IEA; ISO
- Slc29a3 (solute carrier family 29 (nucleoside transporters), member 3): involved in, IMP PMID:22174130; IEA; ISS; ISO
- Slc29a4 (solute carrier family 29 (nucleoside transporters), member 4): involved in, IEA

Further genes annotated to more specific terms (1):
- Slc25a26 (solute carrier family 25 (mitochondrial carrier, phosphate carrier), member 26)

Identifier: GO:1901642
Synonyms: nucleoside membrane transport
Parent terms: is a nucleoside transport; is a transmembrane transport
Child terms with annotated genes: purine nucleoside transmembrane transport (6); uridine transmembrane transport (7); nucleoside import across plasma membrane (1)
